Disease: Progressive muscle weakness
Species: Homo sapiens
Database: DisGeNET, all sources
UMLS: C0240421
Class: Finding

Score 0.1 to 0.3 (44):
ACTA1, JAG1, BIN1, CHAT, COL6A1, DES, DMD, IGHMBP2, LAMA2, MPV17, MYH7, PCNA, PEX1, PEX6, PEX10, PEX12, PEX13, PEX14, POLG, PRPS1, PEX19, PEX2, PEX5, RYR1, TNNT1,
TPI1, TTN, LTBP4, PEX3, PEX11B, VAPB, PEX16, SPEG, LDB3, POLG2, TOR1AIP1, HSPB8, COQ2, YARS2, PEX26, TWNK, SIL1, PYROXD1, PUS1
